Set: 17483311-Table1b
Species: Homo sapiens
Database: Harmonizome dataset GeneSigDB Published Gene Signatures
Study: PMID:17483311
Link: http://genesigdb.org/genesigdb/signaturedetail.jsp?signatureId=17483311-Table1b
Set type: PubMedID
Association: gene-PubMedID associations by PubMedID of publication reporting gene signature
Measurement: association by data aggregation

Genes (30):
FZD6, HLA-DMA, IGFBP3, HLA-DQA1, BMP2, HBEGF, HLA-DRB1, ZNF717, BASP1, BCL2L2, CCND1, TLE3, EBP, INPP1, HIF1AN, TCEAL7, YWHAB, SOS2, HLA-DMB, RIOX2, HLA-DQB1, DUSP3, RNF112, HLA-DPA1, TAF8,
CD74, EIF4E3, CACNA1A, TIMP2, KLF7
